# neurotransmitter receptor complex

Organism: Homo sapiens
Source: Harmonizome dataset GO Cellular Component Annotations 2025
Set type: cellular component
Association: gene-cellular component associations from curated gene annotations
Measurement: association by literature curation

Genes (13):
- CHRFAM7A (CHRNA7 (exons 5-10) and FAM7A (exons A-E) fusion)
- CHRNA4 (cholinergic receptor nicotinic alpha 4 subunit)
- CHRNB2 (cholinergic receptor nicotinic beta 2 subunit)
- GPRIN1 (G protein regulated inducer of neurite outgrowth 1)
- GRID2 (glutamate ionotropic receptor delta type subunit 2)
- GRIN3A (glutamate ionotropic receptor NMDA type subunit 3A)
- GRIN3B (glutamate ionotropic receptor NMDA type subunit 3B)
- HTR3A (5-hydroxytryptamine receptor 3A)
- HTR3B (5-hydroxytryptamine receptor 3B)
- HTR3C (5-hydroxytryptamine receptor 3C)
- HTR3D (5-hydroxytryptamine receptor 3D)
- HTR3E (5-hydroxytryptamine receptor 3E)
- SHISA9 (shisa family member 9)

Link: http://amigo.geneontology.org/amigo/term/GO:0098878
